Organism: Homo sapiens
Source: Enrichr library GWAS Catalog 2025
Set type: genes mapped to variants associated with a trait
Resource: https://www.ebi.ac.uk/gwas

Genes (14):
RNLS, PHC2, RSPO3, GRP, CTRB2, TWIST2, RTL1, FGF21, PROX1, ARMC2, PABPN1L, WNT7B, ABO, ADCYAP1

Set: PANCREAS VOLUME
